Gene set: IZ in posteroinferior (ventral) parietal cortex
Species: Homo sapiens
Database: Harmonizome dataset Allen Brain Atlas Prenatal Human Brain Tissue Gene Expression Profiles
Set type: tissue
Association: gene-tissue associations by differential expression of gene across tissues
Measurement: gene expression by microarray

High expression (1264):
ACSBG2, SFSWAP, TRIM63, SACK1A, LINC00670, FAM186B, ZSCAN21, ZNF841, NOP58, MTA2, LINC00917, GCSAM, EQTN, TEKT3, KRT83, SLC5A3, SDR16C6P, FAM133B, TMIGD1, CD151, CD300LD-AS1, MS4A12, AURKC, SPAG11B, SYCP2L,
LOC100288367, NSFP1, CD200R1, CCL17, MAGEB4, PRG2, GPX5, TMPRSS11F, ZNF3, TLNRD1, TGS1, STK10, HDAC10, GATA2, IL12B, SRRM4, AKR1D1, CHD8, LINC00261, RPL23A, OR5K3, ADGB, NRBF2, TAS2R9, ODAM,
LINC01587, SPRED3, OR2G6, PRY2, LOC202181, SPATA31D3, WAS, IPO5P1, TRMT10B, VASH2, ZNF417, NUTM1, KRABD2, NOBOX, ALPK3, NANOG, ABRA, ZNF398, PDCD11, PIK3AP1, TRIM15, MIA2, LINC02912, HDGFL2, AFP,
RAB17, ZNF587, NUMB, CD86, FOXD3, ANKRD11, LBP, LCE5A, TOX4, NDUFAF7, SLAMF7, FOXN2, SRRM2, ARHGAP39, CEP85L, DEFB114, VCX3A, C11orf86, CD226, MCM3AP-AS1, TMEM213, ACACB, DUSP28, INTS4P2, GUSBP11,
TAF3, PRAC1, GOLGA8J, SMA4, C3P1, MYH4, SPATA31H1, AXIN1, PDCL2, OR8S1, TNNI1, LCN8, MAU2, ABI3, ZFP30, KDM8, FLJ11292, GBP7, COL10A1, KMT2A, MMP13, LZTS1, ARID5A, ZNF598, LOC393078,
SPATA31D1, NOS1AP, KRT71, ZNF462, RETNLB, PLK3, SLC1A7, CORO2B, TPRG1, NAIF1, MUC17, LOC100130071, CCDC144NL, SCNN1D, SULT1C3, ANKRD24, TNK2, ADAMTSL4-AS1, GCNA, ARGLU1, MCUR1, KCNQ1OT1, MBD6, XAGE2, RPL32,
RNF17, FTL, FAM194C, LINC00671, CLEC2A, SYT8, SLC7A1, FBXO24, HSPC081, KRT17P5, TESPA1, CLLU1, GDPD3, MAPT-AS1, CDH4, ANKRD36B, GABPB2, KIR3DL3, APLN, CBFA2T2, DNAI2, TGM5, VPS37B, TCF7L1, RGSL1,
TSLIG3B, KIAA1614, SNAI1, RPL19, OR1A1, LIF, GAFA3, TDRG1, FAM107B, NCR2, ARMS2, MYRFL, YTHDF2, MYH11, TNFSF13B, SRRM5, PCDHGA2, ERP27, FKBP6, RC3H1, MIXL1, PLIN4, TAPBPL, STX2, FPR3,
GOLGA6L5P, GOLGA2P3Y, KLF1, MYO1C, EFCAB13, MAS1, AHDC1, KCNT1, PRR15L, HDAC7, ANKRD36BP2, ERC2-IT1, ZFP3, TPO, C10orf62, LEUTX, CDK13, AGRP, ZNF770, SLC2A7, KHSRP, COX4I2, PON1, SKOR1, PTGDR2,
XPNPEP2, APC2, RTP3, CELA1, KAT6A, SESN3, PPDPF, LOC100132977, GOLGA8EP, GABRR3, RPS15, RPL37, HOXD11, GIGYF2, LIM2, ARNT2, NPFFR1, LOC100288908, ADM, SLC30A4, ELF2, IL5, LOC441728, FUZ, PPM1L,
MIAT, TTLL7, BAHCC1, FKRP, ZNF480, ZC3H11D, LGALS9C, RTP5, RPS4X, RPL24, FAT2, USP29, RPS16, RPL37A, F2R, SLC46A1, AXDND1, C9orf85, OR4C16, GGT1, UTP3, PLA2G2D, TUBA1B, TTTY15, COL4A1,
IL2RG, ROBO4, IL21, RPSA, KRTAP9-2, HNF4A, RPL36, DDX31, RPL13AP20, EPB41, IFNA4, LOC439951, GHRL, STRA6, RCBTB1, KIF26B, IGDCC3, FKBP15, CBARP, FOXA2, TSPY1, FRMD4A, TREML1, ZNF236, HBG2,
TAF1, FBXO34, PXYLP1, GUSBP2, OR8U3, RPS27A, PEAK1, ZNF71, BRD3, PECAM1, TAS2R50, CDA, TAS2R46, PRSS12, ZC3H6, LIPH, CABIN1, ARID1A, FLACC1, RNASE9, OR5A1, EVX2, MFSD2B, SLC22A23, MAP4K1,
BRD10, OR5T2, S100Z, VAMP8, CCDC154, IRGM, FTH1P20, FAM110C, SPPL2C, ERVW-1, LOC114224, OR5P2, ITGA10, KLF3-AS1, TERT, GNGT1, AVIL, ATXN2L, PLXNA4, ESYT2, ZNF683, EIF4G3, GIMAP7, CEACAM6, FAM9B,
ABCB1, LOC392264, BCL9, FAM193A, PYGO2, CYP2B7P, DYNAP, CXorf65, GP5, LRP6, MAP1LC3C, XAB2, TNS4, LIAT1, RTKN, PREX1, MAP3K3, HRCT1, CNST, GOLGA3, DAPP1, RAB20, SCLT1, BCLAF3, ADRA2A,
HNRNPUL1, ZNF292, LCN9, LOC389607, ITGA1, BLID, IPO13, BIRC6, RFX7, FLJ43681, RGL1, CSPG4, PPP6R1, MMP15, LCE1F, SETD2, LCE2C, FAM13A, TECTB, CUX2, OR10P1, SYT2, HSPA12B, MTRFR, MS4A8,
PNISR, GPR20, WIPF3, CSAG4, KMT2E, UBA52, PMM2, CIB3, CALR, GDF3, COL20A1, ECH1, USP26, FNBP1, BIN2, CC2D1A, TRAF1, MS4A2, SEC14L3, BAGE3, SNRNP48, LOC440173, IL36RN, TAS2R7, NAT16,
RPLP2, ANGPTL4, PLCH2, MNT, NRG4, HPSE2, CYLC1, SORL1, GANAB, HLA-F-AS1, RPL22, MAB21L4, UBTFL1, IQCF5, P2RY6, FGD4, CHAD, FRMD1, RBP2, AGRN, SPHK2, EP300, RSF1, HPX, ZNF705D,
RPS29, PPFIA1, ANO7, CTBP2, APPL1, EME2, SP2, TLK2, HELZ, FBXO25, NACA4P, NR2E3, MARF1, ARID3C, SPINK8, POF1B, PNPLA2, C3orf36, CCDC137, GPR4, ACVRL1, TSPAN5, CD68, GRPEL1, EGFL7,
MGC16275, MAFIP, GOLGA6L9, GBP4, PM20D1, RNF151, RBM28, INSYN2B, PRRT3, GNL3L, PRDM8, GP1BA, APOH, DCAF13P3, TOPORS, SERPINB13, LOC728613, DPEP3, ZNF205, ZNF785, MRPS5, POTEA, STAG3L1, ZNF584, PLVAP,
ITGB6, CLEC14A, SRRM3, SH3TC1, DEFB132, GPR18, OR4K2, CWC27, KRTAP4-6, ADGRE2, RERE, BLTP1, NANOGP1, KRTAP13-1, TNFRSF18, PCSK4, RPS23, PANX2, HMX2, MNDA, RPL36A, ZNF407, WBP11, DEFB128, LAD1,
GFOD1, DTX2, SRARP, IGSF9B, FAM110D, MICAL2, NOD1, GUCA2B, PAX5, CLDN19, TRIM52, ERICH1, ANKK1, VSIG1, IDO2, NAA16, IDO1, CLN8, LCE2D, GRXCR2, DCST1, AUTS2, MAP3K13, SUPT6H, AP4E1,
GBP3, PPARD, CYP1A2, CAVIN2, SELP, GPR137C, IL37, SLC10A1, XIST, POU2AF2, GFI1B, OR6Q1, PGC, EP400, ZNF440, ITGB2, EEF1B2, ZXDB, GNAO1-AS1, PAPOLG, CDV3, EPSTI1, SCP2D1, IL17C, SPMIP3,
NXT1, CCDC140, LOC441124, CLRN2, GJC1, VANGL2, MAGEB1, NACAD, KDM5A, RNF216, MIR4435-2HG, REG4, ZBTB7A, PCDHB9, CYP2C18, DEFB118, PRR34, LCN6, SCN5A, ACCSL, NBPF3, ATP8B1, OR10K1, CCSER2, NECTIN4,
ADRB1, ZNF469, TRAF2, NAV1, LILRA6, MMP12, CSAD, SLC16A3, TMIGD2, CICP26, KIDINS220, GALNT15, LOC283701, LRRC37A4P, SLC25A6, DLG4, JARID2, NYX, CD244, LZIC, OR10H4, MSLNL, SCRT1, AMBP, CFAP96,
URI1, SPATA1, LHFPL1, KLF10, TMEM273, HHEX, OR1C1, RUNX3, NEMF, RPL34-DT, BDP1, RNF182, RASGRP3, PSMA3-AS1, MYMK, CIMIP2C, TTTY14, ALX3, FOXI2, LINC03040, NUTM2E, SASH3, ITIH2, FPR1, RCSD1,
CUX1, TPT1, CCAR1, AZGP1, FAM76A, EDN1, TENM4, CDR2L, CABS1, DND1P2, KDM7A, PHF21A, LSM12, AKR1C6P, PTMA, LOXHD1, ADCK1, NPIPB4, TCAM1P, AFDN, LOC200726, CFAP20DC, TMEM132D, IL24, C11ORF48,
TMPRSS15, DCAF8L2, SLC36A2, ARB2A, PCDHB16, ZNF534, TRPV3, CDK11B, SLC45A4, DNAJB7, SATB2, FAM120A, INPP5D, NLRP1, SLC26A2, DOCK6, MATN4, CALHM5, C1QA, APOA5, RPL10, RBFOX1, SAMD10, NBPF10, GIMAP8,
CLLU1-AS1, IL32, KRT25, HTR6, BTBD18, MYO9B, MCCD1, FAM228A, SLC17A9, EIF3H, SYK, IL4R, VLDLR-AS1, AAK1, CELA2B, RPL27A, CREBRF, SCP2D1-AS1, LOC442572, GGTLC1, KIF27, GPHB5, SOBP, RPL13A, TCF15,
MOGAT2, ZKSCAN2, FFAR4, CD274, DPY19L1P1, ADGRF3, IFNAR1, CDR1, ECM1, OR10H3, TNFSF18, DNMT3L, CCDC91, TBX2, VAV2, CALCOCO1, ARHGAP21, PHACTR4, RPL29P2, SPATA16, TCF23, PLA1A, MYO1F, RPS10, C6,
RPL38, GPR107, ANGPT2, TTC28, FLRT1, CRACR2A, MYH6, MYH9, OR5H6, SLC22A7, MPZL2, ATXN7, VWF, FOXD2-AS1, RPL23AP53, KCNK2, CCL4, CARMN, PTPRS, LINC00158, C1QC, CFAP46, ZSCAN1, EP400P1, IL26,
N4BP2, TTLL3, TGIF2LX, LMTK2, PRDM5, VPS18, C20orf181, GHRLOS, CDH3, GMFG, VAMP5, GARIN1A, NBPF8, ZNF433, VESTAR, OR11H6, PLEKHN1, YWHAG, HCCAT5, GPATCH4, SLC2A1, BEST4, LOC441528, POU3F2, WFIKKN1,
NACA, CRYBB1, COBL, KAT6B, UCP3, SLC35G5, LIPC, ODAD1, DMBT1, RPL14, ZNF646, CLASRP, POU3F3, ZNF354A, PRDM2, CFAP97D1, MYH8, PALMD, RPL21P44, GLTPD2, SCIMP, STING1, PTPN11, SH2D6, SFMBT2,
PHF20, SEC63, GOLGA8IP, CCL3, GRIPAP1, CCSER1, RAPH1, DNASE1L2, POM121L8P, ATF7IP, WHAMM, DMTF1, UNCX, CCR1, APBB1IP, GIMAP5, CELSR2, KCTD19, ZNF280D, RPL21, ESAM, PUS3, SNORD81, MYH7B, RPS2,
USP33, ESPN, PNMA2, ANKRD36BP1, VHRT, SNTB2, CBL, TGFBR2, MTCL2, ZPBP2, SLC11A1, DEFB103B, LINC00597, MR1, CLUHP3, GAB2, COL11A2, IMPG2, TMPRSS2, DCAF15, EPB41L4A, LRRC55, LMBRD2, DEFB136, ZBTB24,
RBM12B, ANKRD36C, BEST2, USP42, SLC5A5, KANSL1, USP54, DGAT2L6, JAML, USP36, LOC440461, POM121L9P, ZC3H12D, RPS28, ACTL9, TOMM7, DAAM2, GATA3, SLCO2B1, MAGEC1, RNMT, C18orf15, TAS2R1, ADAP2, ACY3,
MEP1A, MAGEE2, FLI1, LINC00174, CAVIN3, OLR1, RPS15A, LACTBL1, LINC01530, MN1, SIRPG, CSGALNACT1, RPIA, DDX59, TMEM150B, CAVIN1, ZC3H4, TCEAL5, KRTAP4-2, MPHOSPH8, SORBS1, ITSN2, GPRC5C, AK9, LOC400943,
PHF12, CCDC42, ATF5, SLC6A3, GIMAP1, RSRC2, RYR1, DEFB107B, ITGAL, VIPR1, FYB1, ALMS1P1, TEKT4, KRABD5, CASP10, IL16, RHOB, NAIP, SLC6A12, GGT6, ST6GALNAC1, CD300E, OR8G1, RASAL3, ARHGAP25,
PYHIN1, SPATA3, POGZ, CCR9, RPL18AP3, CSAG1, VSIR, P2RX1, PDE4D, SLC39A14, TMC8, UBN1, FLJ42627, HIPK3, LINC00205, CTF1, CXCL17, HDGFL3, TAF13, A2M, TIE1, LOC642943, INE1, ATXN3L, GPR179,
ZBTB37, RANGAP1, SLC29A2, VNN1, ITIH5, CHCT1, SH2B2, IGFBP7, FSCN3, ZNF764, SSX9P, EIF3A, ABHD16B, NCR1, ALKBH8, PPP1R1B, PCDHB12, CRIPAK, KDR, MTMR4, EPS8, MTA1, ESX1, ANKRD33B, GPRASP3,
TMEM204, ADGRF5, OR4D5, RHBDL2, POM121B, NYAP1, EDF1, SACK1B, RPL29, BCL2L14, MAGEA9, SLC25A34, CILP2, P2RY13, BRAF, DPRX, AFAP1L1, OR2AK2, MINDY4, SEPTIN7P9, SCGB1A1, TMEM185A, C19orf38, CCDC185, SYT6,
POM121L12, EML4, NEU2, ETV5, ZYX, EMSY, FOXF2, LEKR1, PDCD7, RPS14, MCAM, ZBED11, AKAP8, KCNK5, AOAH, GRIK3, SUSD6, ZNF837, BCL6, MROH3P, RPS9, LINC00474, LOC648771, PLCL1, USP7,
KCNQ1, ACTN4, GRK4, TRIM42, LOC730183, UBP1, EVA1B, PTH, AGAP2, TEX55, UNC93B5, MACF1, EXOSC10, KPNB1, CLPSL2, PLXNA2, BEND3, C1QTNF8, ARL11, TNIP3, HOXA9, GPR17, TMED6, RAX2, SNTG2,
BATF, PLEKHG7, RPL27, AKAP13, ARHGDIB, CHMP4B, RPL9, ROCK1, UBE2Q2P1, LAX1, ZNF652, MAML2, LOC100132705, GPR50, ADORA2A, ABCG2, SEC31B, CD5L, NRIP2, FERMT3, TXNDC16, PRELP, LOC100132658, SHE, KRTAP5-8,
UPF1, SIGLEC5, UMOD, DGCR8, PLEK, KRTAP12-3, CD27, SF1, GANC, PLA2R1, RPS27, HELB, GPAM, RPS26P11, SLC12A8, FER1L6-AS2, OTC, RP9P, EPOP, SEPTIN11, F2RL2, BRD4, BCL6B, EHD3, TBX1,
SULT1C2, PMS2P5, PAPPA2, CHRNG, LMOD2, LINC00052, UPF3B, PHF2, SNHG12, LOC286359, ADGRF1, ZNF467, LY86, IL17B, SIGLEC11, GOLGA2P5, TAMALIN, TLX3, ZNF319, TNF, TREM2, CARD6, RPS17, KCNJ8, HYMAI,
MCTP1, DYNLL2, LINC01000, SYCP3, C11orf52, ADGRA2, FCGR1BP, LIPI, AQP7P1, WDR43, MFN2, HOXA7, NUAK1, IL3RA, HRH4, SCGB2A2, MAB21L2, STAB1, ARID1B, NUCLEOLIN, GUSBP3, SPEN, CCL18, ATP7B, HPGDS,
ZBTB35, CREB3L2, YIF1B, CAGE1, NBPF11, LOC100130856, DND1, KRTAP4-11, ARHGAP30, TTC16, LOC646999, KIF12, MTR, BRSK1, FOXO3, NCF2, EZH1, ZC3H13, YTHDC2, PICSAR, RHBDF2, LTC4S, SFTA1P, ITGB3, LINC00482,
DDX19A, KRTAP17-1, JUP, SUPT20HL1, YBX1, PFDN5, ZBTB43, CDK11A, TTLL10, E2F4, ZFP41, G6PC3, SLC38A5, FLT1, NLRP4, SLC10A2, SDAD1, SLC29A4, RPL13P5, ZNF182, KCNAB3, RAB12, ICAM2, TM4SF1, NACA2,
COL28A1, TBX6, MMRN2, GPR173, OR9G4, KCNAB1, HELT, HERC2P4, STARD8, ALX1, LHFPL7, BAIAP2, MYH13, RIOX1, ADGRL4, BCORL1, PSMB9, MS4A6E, QRFP, DPEP1, GLCE, ZBTB46, RBBP6, LCP2, NLRC4,
IL2RB, PXN, ZNF311, OR2T34, OR2D3, HYOU1, EHF, SIRPD, CNOT6L, ZNF396, ADAM6, SNX25, SPMAP2, CFAP47

Low expression (348):
TMEM126B, ZDHHC6, VMP1, TCTN1, STX18, SMIM19, GET1, VPS25, IFT70A, MPHOSPH6, TSEN2, B3GALNT1, VPS45, TMED3, TTC5, ADIPOR1, TMEM17, NDUFB6, TARS1, MTO1, SPTLC1, TIMM23, PCCB, KARS1, PRKAG1,
HDHD3, MTERF2, RAB5IF, TMEM106C, MLF1, FBXL5, POP4, GON7, NAA20, DNAJC19, DOLK, MTFR1L, TMEM205, DXO, NCOA4, ORC3, COPS8, GGH, B9D1, C5orf15, MORF4L1, ARMC10, HSPA8, SNX3, ARV1,
TMCO6, LANCL2, PGAM1P8, BAP1, SARAF, MTCH1, GOLGA7, RNF7, DR1, FARS2, UBE2NL, RCHY1, MRPS23, SNHG10, STAG3L4, LYPLA2P1, TTLL11, AMACR, ALG5, ALG14, XPOT, GET3, NDUFAF1, ERG28, SRRD,
SDF2, MORF4, MCCC1, MTFMT, RPRD1A, PIGH, NDUFAB1, CNOT9, HIGD1A, ZNG1F, DCAF17, MRPS22, SNAPIN, CWC25, ZNF765, CAPN7, RNF121, NIF3L1, COQ7, ATP6V1D, MAIP1, ISOC1, TCTN2, BMAL1, PACRGL,
RTN4IP1, BBS7, EMC7, CDIPT, GSKIP, ST20-AS1, TMEM68, SLC33A2, MRPL18, PSMA5, RIC8B, PRADC1, GLO1, SAR1B, SELENOF, SRSF6, CYB561D2, TMEM14B, TTC9C, SBDS, SLC25A33, HDDC2, HAX1, LTAP1, LAMTOR5,
SPCS1, CPOX, KLHDC8B, ZNG1E, GMPR2, DNPEP, COPS5, ZFAND6, ATP23, SAMTOR, NR2F6, ASCC1, VAMP4, MRPL39, RAB18, PEF1, PMM1, TSPAN31, TXNRD1, ABHD10, SCAMP1-AS1, GCAT, PCED1A, POLR3K, UBL5,
PSMB1, UBE2N, TMED1, CYC1, NUP42, WDPCP, PGRMC1, MAGEH1, DNAJB1, MARS2, BRMS1L, ABHD17B, NSDHL, LOC388955, SEC24B, CRK, TMEM14A, CSNK1G3, MKKS, PDE6D, RER1, DPY30, GLRX3, ELP1, BET1,
TMED2, PPP2CA, MAGED2, CYSTM1, ERI3, IFT46, TMEM67, DIABLO, COX7A2L, ATP5F1C, NCK1, HS2ST1, UBE2E3, GABARAPL2, MORF4L2, HSPE1P7, STOML2, C14orf119, KIF25, TPMT, CNIH1, PRELID1P1, MANBAL, MED4, TMEM116,
NANOS1, APEH, YIPF1, FBXO7, SPCS2, FAIM, PNPO, POLR2K, EI24, NDUFA9, DNAJB9, AUP1, ISCA2, TM7SF3, CDC37L1, PSPH, NIPSNAP3A, DUSP11, BPGM, CYB5B, C17orf58, SH3GLB2, ZNF875, RPUSD3, SDHCP2,
DMAC1, NOP10, METAP1, SCCPDH, PPID, CCDC126, TM2D1, ACAA1, ZNF684, ATP5F1B, IQCB1, INTS12, DDX18, UBE2E1, MAPK10, FBXO22, JAK2, PPAT, MKS1, OSGEPL1, COA6, RINT1, MRM3, SELENOT, PTGES3,
MPC1, PLPP1, C18orf32, TEFM, CCT2, AMZ2, MAP1LC3BP1, SDHAF3, TIMM17A, KATNAL2, UBE2D4, VPS26A, DYNC2LI1, C15orf40, TMEM62, TFB2M, PSMD9, PPP2CB, STARD3NL, CACUL1, SNX6, ALG10, CHCHD2, COPS4, PFN2,
SOWAHC, PPOX, ATPAF1, GPAA1, DYNC1LI1, HINT1, NUDT2, FADD, PTCD2, SNRNP40, NDUFS3, LYRM1, MRPL15, PIGN, TCEAL7, TMEM70, SEPHS1P1, TMEM165, CIAO2B, ZDHHC16, LYPLA2, SH3BGR, NOB1, ATP2C1, OR52R1,
CREB3, PEX7, LAMTOR1, SNX17, SFT2D1, COXFA4, REXO2, PIGF, MOB4, PIGU, HIF1AN, ACTR1B, MYOD1, KHDC1, TPRA1, DCTN6, XRCC4, MGST3, OSTC, ZDHHC4, RSPH1, SPATA7, PDZD11, IFT57, ZMYM5,
DTWD2, CCNC, MARS1, MPV17, TM2D2, MINDY3, ARF4, PCMT1, NARS1, GTF2H4, MRPS33, ZMAT5, GSTM1, NDN, SHQ1, ARL6IP1, PPP2R2D, TRAPPC13, PDHB, TXNDC9, ARMC10P1, ZW10, PABPC5
